KSR1 (Homo sapiens): relations recorded in curated interaction databases

KSR1 interacts with AFDN (IntAct/BioGRID) [PMID 27173435]; AGAP1 (IntAct/BioGRID) [PMID 27173435]; ANKRD34A (IntAct/BioGRID) [PMID 27173435]; ARHGEF2 (IntAct) [PMID 24525234]; BAIAP2 (IntAct/BioGRID) [PMID 27173435]; BRAF (IntAct/BioGRID) [PMID 18332145, 22510884]; BRAP (IntAct/BioGRID) [PMID 14724641, 18332145, 18796711]; BRD1 (BioGRID) [PMID 31753913]; CALR (IntAct) [PMID 22752157]; CAMSAP2 (IntAct/BioGRID) [PMID 27173435]; CANX (IntAct) [PMID 20679487]; CBY1 (IntAct/BioGRID) [PMID 27173435]; CCT8L2 (BioGRID) [PMID 33961781]; CDC25B (IntAct/BioGRID) [PMID 27173435]; CDC25C (IntAct/BioGRID) [PMID 27173435]; CDC37 (HPRD) [PMID 10409742]; CDK16 (IntAct/BioGRID) [PMID 27173435]; CGN (IntAct/BioGRID) [PMID 27173435]; CHEK1 (IntAct/BioGRID) [PMID 27173435]; CRTC2 (IntAct/BioGRID) [PMID 27173435]; CRTC3 (IntAct/BioGRID) [PMID 27173435]; CSNK1A1 (IntAct/BioGRID) [PMID 27173435]; CWC25 (IntAct/BioGRID) [PMID 27173435]; DACT3 (IntAct/BioGRID) [PMID 27173435]; DCAF1 (BioGRID) [PMID 26549023].
KSR1 interacts with DCLK1 (IntAct/BioGRID) [PMID 27173435]; DENND1A (IntAct/BioGRID) [PMID 27173435]; DENND4A (IntAct/BioGRID) [PMID 27173435]; DENND4C (IntAct/BioGRID) [PMID 27173435]; DEPDC1B (IntAct/BioGRID) [PMID 27173435]; DNAJA2 (BioGRID) [PMID 33961781]; EBNA1BP2 (IntAct/BioGRID) [PMID 30021884]; EDC3 (IntAct/BioGRID) [PMID 27173435]; EIF4E2 (IntAct/BioGRID) [PMID 27173435]; EPHB2 (HPRD) [PMID 11940661]; FAM110A (IntAct/BioGRID) [PMID 27173435]; FAM110B (IntAct/BioGRID) [PMID 27173435]; FAM53C (IntAct/BioGRID) [PMID 27173435]; FGD6 (IntAct/BioGRID) [PMID 27173435]; GAB2 (IntAct/BioGRID) [PMID 27173435]; GIGYF1 (IntAct/BioGRID) [PMID 27173435]; GIGYF2 (IntAct/BioGRID) [PMID 27173435]; HDAC4 (IntAct/BioGRID) [PMID 27173435]; HDAC5 (IntAct/BioGRID) [PMID 27173435]; HDAC7 (IntAct/BioGRID) [PMID 27173435]; HNRNPCL2 (BioGRID) [PMID 33961781]; HSP90AA1 (BioGRID/HPRD) [PMID 10409742, 22939624]; HSP90AB1 (IntAct) [PMID 22939624]; HSPA4 (HPRD) [PMID 10409742]; INPP5E (IntAct/BioGRID) [PMID 27173435].
KSR1 interacts with ITCH (BioGRID) [PMID 31015455]; KCTD3 (IntAct/BioGRID) [PMID 27173435]; KIAA1549 (BioGRID) [PMID 18332145]; KIF13B (IntAct/BioGRID) [PMID 27173435]; KIF1B (IntAct/BioGRID) [PMID 27173435]; KIF1C (IntAct/BioGRID) [PMID 27173435]; LARP1 (IntAct/BioGRID) [PMID 27173435]; LIMA1 (IntAct/BioGRID) [PMID 27173435]; LPIN3 (IntAct/BioGRID) [PMID 27173435]; LRFN1 (IntAct/BioGRID) [PMID 27173435]; LSP1 (BioGRID) [PMID 15090600]; MAGEA8 (BioGRID) [PMID 33961781]; MAGI1 (IntAct/BioGRID) [PMID 27173435]; MAP2K1 (IntAct/BioGRID/HPRD) [PMID 10409742, 11940661, 15090600, 15520859, 17979178, 18332145 and 4 more]; MAP2K2 (IntAct/BioGRID/HPRD) [PMID 10409742, 11909642, 31980649, 32707033, 35271311]; MAP3K21 (IntAct/BioGRID) [PMID 27173435]; MAPK1 (HPRD) [PMID 9858547, 10409742]; MAPKAP1 (IntAct/BioGRID) [PMID 27173435]; MARK3 (BioGRID/HPRD) [PMID 11741534, 12941695, 29089450]; MAST3 (IntAct/BioGRID) [PMID 27173435]; MELK (IntAct/BioGRID) [PMID 27173435]; MICALL1 (IntAct/BioGRID) [PMID 27173435]; MTFR1L (IntAct/BioGRID) [PMID 27173435]; NADK (IntAct/BioGRID) [PMID 27173435]; NAV1 (IntAct/BioGRID) [PMID 27173435].
KSR1 interacts with NF1 (IntAct/BioGRID) [PMID 27173435]; NF2 (BioGRID) [PMID 26549023]; NME1 (HPRD) [PMID 12105213]; OSBPL6 (IntAct/BioGRID) [PMID 27173435]; P4HA1 (BioGRID) [PMID 33961781]; PANK2 (IntAct/BioGRID) [PMID 27173435]; PHLDB2 (IntAct/BioGRID) [PMID 27173435]; PJA2 (BioGRID) [PMID 27195677]; PLEKHA5 (IntAct/BioGRID) [PMID 27173435]; PLEKHA7 (IntAct/BioGRID) [PMID 27173435]; PPM1H (IntAct/BioGRID) [PMID 27173435]; PPP2CB (IntAct) [PMID 24525234]; PPP2R2A (IntAct) [PMID 24525234]; PPP2R5A (IntAct) [PMID 24525234]; PPP2R5B (IntAct) [PMID 24525234]; PPP2R5E (IntAct) [PMID 24525234]; PRMT2 (IntAct/BioGRID) [PMID 26186194, 28514442, 33961781]; PRNP (BioGRID) [PMID 36543142]; PTPN13 (IntAct/BioGRID) [PMID 27173435]; PTPN14 (IntAct/BioGRID) [PMID 27173435]; RAB11FIP2 (IntAct/BioGRID) [PMID 27173435]; RAF1 (IntAct/DIP/BioGRID/HPRD) [PMID 11741534, 15520859, 24929361, 37045861]; RALGPS2 (IntAct/BioGRID) [PMID 27173435]; RASAL2 (IntAct/BioGRID) [PMID 27173435]; REEP3 (IntAct/BioGRID) [PMID 27173435].
KSR1 interacts with RIPK4 (IntAct/BioGRID) [PMID 26972000]; RPTOR (IntAct/BioGRID) [PMID 27173435]; RTKN (IntAct/BioGRID) [PMID 27173435]; SDF4 (IntAct/BioGRID) [PMID 26186194, 28514442]; SFN (IntAct/BioGRID) [PMID 36931259]; SH3BP4 (IntAct/BioGRID) [PMID 27173435]; SH3PXD2A (IntAct/BioGRID) [PMID 27173435]; SH3RF3 (IntAct/BioGRID) [PMID 27173435]; SIPA1L1 (IntAct/BioGRID) [PMID 27173435]; SKAP1 (IntAct/BioGRID) [PMID 26186194, 28514442]; SRGAP2 (IntAct/BioGRID) [PMID 27173435]; SRSF12 (IntAct/BioGRID) [PMID 27173435]; STARD13 (IntAct/BioGRID) [PMID 27173435]; SYDE1 (IntAct/BioGRID) [PMID 27173435]; TAF1 (BioGRID) [PMID 31753913]; TANC2 (IntAct/BioGRID) [PMID 27173435]; TBC1D1 (IntAct/BioGRID) [PMID 27173435]; TBC1D25 (IntAct/BioGRID) [PMID 27173435]; TESK2 (IntAct/BioGRID) [PMID 27173435]; TIAM1 (IntAct/BioGRID) [PMID 27173435]; UQCR11 (BioGRID) [PMID 36736316]; USP21 (IntAct/BioGRID) [PMID 27173435]; VIRMA (BioGRID) [PMID 29507755]; VRK2 (IntAct) [PMID 20679487, 22752157]; XPO1 (BioGRID) [PMID 26673895].
KSR1 interacts with YWHAB (IntAct/BioGRID) [PMID 24255178, 28514442, 33961781, 35271311, 36931259]; YWHAE (IntAct/BioGRID) [PMID 17979178, 35271311, 36931259]; YWHAG (IntAct/BioGRID) [PMID 28514442, 33961781, 35271311, 36931259]; YWHAH (IntAct/BioGRID) [PMID 17979178, 28514442, 33961781, 36931259]; YWHAQ (IntAct/BioGRID) [PMID 28514442, 33961781, 36931259]; YWHAZ (IntAct/BioGRID/HPRD) [PMID 9115393, 28514442, 33961781, 35271311]; ZBTB21 (IntAct/BioGRID) [PMID 27173435]; ZNF638 (IntAct/BioGRID) [PMID 27173435].
KSR1 is in a complex with BRAF (CORUM) [PMID 17979178, 18332145]; MAP2K1 (CORUM) [PMID 17979178, 18332145]; RAF1 (CORUM) [PMID 17979178, 18332145]; YWHAE (CORUM) [PMID 17979178].